# histone H3K9 demethylase activity

Organism: Canis lupus familiaris
Source: Gene Ontology annotations
Aspect: molecular function
Evidence codes: IBA biological aspect of ancestor; IEA electronic annotation

Catalysis of the removal of a methyl group from a modified lysine residue at position 9 of the histone H3 protein.

Genes annotated directly (1):
- HR (HR lysine demethylase and nuclear receptor corepressor): enables, IEA; IBA

Genes annotated directly: enables, IEA (6):
JMJD1C, KDM1A, KDM3A, KDM3B, KDM4B, KDM4C

Genes annotated directly: enables, IBA; IEA (5):
KDM4A, LOC485121, KDM7A, PHF2, A0A8I3P8X6

Further genes annotated to more specific terms (1):
PHF8

Identifier: GO:0032454
Synonyms: histone demethylase activity (H3-K9 specific); histone H3-K49 demethylase activity; histone H3-methyl-lysine-9 demethylase activity
Parent terms: is a histone H3 demethylase activity
Child terms with annotated genes: histone H3K9me/H3K9me2 demethylase activity (6); histone H3K9me2/H3K9me3 demethylase activity (5)
